# non-small cell lung adenocarcinoma

Organism: Homo sapiens
Source: PTMsigDB
Category: disease-associated sites curated by PhosphoSitePlus

Proteins with sites that go up (8):
- HMOX1 (heme oxygenase 1): K243-ac up; K256-ac up
- INSIG1 (insulin induced gene 1): S207 up; PMID 33842305
- INSIG2 (insulin induced gene 2): S151 up; PMID 33842305
- ITPRID2 (ITPR interacting domain containing 2): S92 up; PMID 26947549
- MAP4K4 (mitogen-activated protein kinase kinase kinase kinase 4): T187 up; PMID 12612079
- MYBL2 (MYB proto-oncogene like 2): T487 up; PMID 27212033
- NUCLEOLIN (nucleolin multifunctional protein): T641 up; T707 up
- PCK1 (phosphoenolpyruvate carboxykinase 1): S90 up; PMID 33842305

Proteins with sites that go down (3):
- SMAD1 (SMAD family member 1): S463 down; S465 down; PMID 18687633
- ERBB2 (erb-b2 receptor tyrosine kinase 2): Y1248 down; PMID 18687633
- IRS1 (insulin receptor substrate 1): S616 down; PMID 18687633

Proteins with sites that go both ways (1):
- EGFR (epidermal growth factor receptor): Y1069 down; Y1092 up; Y1172 up; PMID 18687633
